microRNA set: RP11-1055B8.4
Species: Homo sapiens
Database: miEAA, NPInter precursor

microRNAs (7):
hsa-mir-122, hsa-mir-150, hsa-mir-210, hsa-mir-222, hsa-mir-24-1, hsa-mir-29c, hsa-mir-30c-1
